# primary hypomagnesemia

Organism: Drosophila melanogaster
Source: Alliance of Genome Resources disease annotations
Evidence codes: IEA electronic annotation

A metal metabolism disorder characterized by very low serum magnesium levels often with secondary hypocalcemia with onset typically in the first months of life.

Associated genes (1):
- Tcs3 (Threonyl-carbamoyl synthesis 3): implicated via orthology, IEA based on KAE1 (Sce)

Further genes annotated to more specific terms (3):
Trpm, RagC-D, uex

Identifier: DOID:0060879
Synonyms: familial hypomagnesemia with hypercalciuria and nephrocalcinosis; HOMG; magnesium deficiencies; magnesium deficiency; primary familial hypomagnesemia
Parent terms: is a nutritional deficiency disease; is a metal metabolism disorder
Child terms with annotated genes: intestinal hypomagnesemia 1 (1); renal hypomagnesemia 6 (1); renal hypomagnesemia 7, with or without dilated cardiomyopathy (1)
